Set: Pyropoikilocytosis hereditary
Species: Homo sapiens
Database: Enrichr library Rare Diseases AutoRIF ARCHS4 Predictions
Set type: genes associated with a disease
Resource: https://amp.pharm.mssm.edu/geneshot/

Genes (200):
BMP2K, SLC25A37, THRA, VPS13D, SERPINF2, ANKRD9, DDI2, GSPT1, MFN2, NFE2L1, RNF10, SPTB, EP300, SIAH2, CLSTN3, DMTN, DNM2, RP11-958N24.1, FHDC1, PIM1, KAT2B, ATXN7L3, EIF2AK1, TF, FECH,
ERMAP, GYPA, CTC-756D1.1, HERC1, OPTN, MBNL3, ZER1, NUDT4P2, KCNH2, SPTA1, STRADB, HMBS, ANK1, TESC, NDRG2, NFIX, NUDT4, GTPBP2, H1-0, TSPO2, GYPC, WBP2, HBA1, AGPAT3, ATRN,
OR2W3, TRIM10, ERFE, C6orf89, PI4KA, MARCHF8, KLF3, KLF13, TLN1, SRRM2, GLYR1, PPP6R2, ATXN2L, TMBIM1, ADD1, ARHGEF12, EPOR, ARHGAP35, MICAL2, SLFN14, C4A, MTURN, XPO7, ATG9A, BAG6,
ACIN1, ZNF592, RBM38, ADIPOR1, TNS1, HEMGN, HBM, UBXN6, WDR26, DDX17, RAP1GAP, PAQR9, CA1, TFDP1, MARF1, RHCE, FAXDC2, STOM, STK11, USP24, DCAF11, TAL1, AHSP, PBX2, WDTC1,
FBXO7, UBTF, TMT1A, EPB42, HECTD4, MPRIP, TMCC2, MIMS2, MYO18A, SLC22A23, BSG, PPP3R1, YOD1, PKLR, NUDT4B, CIC, PRRC2A, TRIM58, DCAF12, RIOK3, MAPK1, PICALM, NCOA4, SLC6A9, ZC3H7B,
BLVRB, FOXO3, HK1, TRIP12, SPTAN1, SLC4A1, KLF1, BCL2L1, XK, E2F2, SBF1, ILRUN, CDC42BPB, TEF, RIPOR3, SKI, PKD1, YPEL4, HBBP1, TRAK2, ALDH4A1, SUPT6H, TFRC, UGGT1, NACC2,
RNF123, KHNYN, GMPR, STRN, ABCB10, KEL, HBG2, TLCD4, MINK1, CPEB4, GLRX5, ALAD, TFR2, RHAG, MTSS2, FURIN, PPP2R5B, RNF11, LDB1, IFIT1B, DCAF8, UBAC1, NATD1, SIK3, RANBP10,
IQSEC1, UBR4, PIGQ, EHBP1L1, DEFA4, HBD, NOP9, UPF1, HBB, TMEM63B, SNCA, FOXO4, WNK1, OSBP2, LPIN2, WDR81, HIRA, MPP1, MAN2A2, RAB3IL1, TAOK2, MXI1, DNAJB2, BCL2L2, KLF9
